cone-rod dystrophy 2
Rattus norvegicus, Alliance of Genome Resources disease annotations

A cone-rod dystrophy that has material basis in heterozygous mutation in the CRX gene on chromosome 19q13.

Identifier: DOID:0111005
Synonyms: CORD2; CRD2; RCRD2; retinal cone-rod dystrophy 2
Parent terms: is a cone-rod dystrophy; is a retinitis pigmentosa
Evidence codes: IEA electronic annotation

Associated genes (1):
- Crx (cone-rod homeobox): implicated via orthology, IEA based on CRX (Hsa), Crx (Mmu)
